Organism: Homo sapiens
Source: Harmonizome dataset GO Biological Process Annotations
Set type: biological process
Association: gene-biological process associations from curated gene annotations
Measurement: association by literature curation

Genes (20):
CCL19, CCR2, CD80, HLX, IL12B, IL12RB1, IL23A, IL23R, IL27, IL27RA, IL33, IL33R, IL4R, JAK3, NLRP10, RIPK2, SLC11A1, SOCS5, TNFSF4, XCL1

Gene set: regulation of t-helper 1 type immune response
Any process that modulates the frequency, rate, or extent of a T-helper 1 type immune response. (Gene Ontology, GO_0002825)
Link: http://amigo.geneontology.org/amigo/term/GO:0002825
